Organism: Gallus gallus
Source: Gene Ontology annotations
Aspect: biological process
Evidence codes: IEA electronic annotation

Genes annotated directly (2):
- IL17RA (interleukin 17 receptor A): involved in, IEA
- INFG (interferon gamma): involved in, IEA

GO term: positive regulation of interleukin-23 production
Any process that activates or increases the frequency, rate, or extent of interleukin-23 production.
Identifier: GO:0032747
Synonyms: positive regulation of IL-23 production; up regulation of interleukin-23 production; up-regulation of interleukin-23 production; upregulation of interleukin-23 production
Parent terms: is a positive regulation of cytokine production; is a regulation of interleukin-23 production
Regulates: positively regulates interleukin-23 production
